# BCL11B (BCL11 transcription factor B) (part 3 of 4)

Organism: Homo sapiens
Source: GTRD 20.06
Method: at least one ChIP-seq meta-cluster of the factor in the promoter, -1000 to +100 bp from the transcription start site

Bound genes, continued:
CTBP1-DT SMARCAD1 GPI WWC3 COX7C P4HA1 PRRC2C KLHL11 AL645608.1 FBXO22 HEXB PRR14 ZNF766 ENSG00000214347 ERLIN1 MED27 RPL37A-DT LYN THBS3-AS1 PHAX EGLN2 TSLIG3C PMS2CL ASPSCR1 GOLM2
ARPC1B C1GALT1C1 BLOC1S3 NBR2 RN7SL521P AC021016.3 MAG LINC01547 ANAPC13 TTC13 SMCR8 CCDC150 IGHV7-27 VPS13B RBM43 FLT4 EZH2 MYH9 ENKD1 ANP32A RALGDS SLC35D1 CHCHD1 MADCAM1 NQO1
RHOG MOB3C ENSG00000257303 HPDL CEBPD HOXB2 LDLR AC100778.3 UBTD1 ARHGAP11B-DT AFTPH AC022098.2 MIR4530 POLR3H PCID2 POLA1 ARFGEF2 CCM2 CARHSP1-DT ZNF56P OTULIN-DT ENSG00000267174 ANKRD19P USP51 DCAF16
BLTP1 ENSG00000270177 OSTF1 PDE4DIPP6 BBS2 PPIF PGAP4 ENSG00000225264 ENSG00000163602 CALM2 SURF1 KAT6A AL137779.1 ENSG00000271855 TBL1XR1 DGAT2 HOXC-AS1 MED13 VPS13B-DT FABP5P3 ZNF703 ACAP3 EIF2B2 RPAIN SLC4A1AP
VHL CDK19 ENSG00000237276 SEC31A COX11 DNPEP STUB1-DT SCRIB DIPK2A FNDC3A AC011731.1 NFKB2 FN3KRP STPG1 MAX XRCC4 MBIP MPDU1-AS1 SLC2A13 AC069213.1 ENSG00000244490 AVL9 LINC02579 PIM2 TRMT10A
SEL1L AC114730.1 FAM168A ENSG00000272853 LOC729732 MIR4435-2HG EPB41L4B ENSG00000271784 KCTD6 BRCA2 DIS3 UBL3 CAPZA1 MOB4 GLCE SLC25A6 RELL1 MRPS31 ETV6 LINC01511 LCK ZNF322 MICALL1 ENSG00000273189 MEX3D
EIF2AK4 TST ZNF687 TCF7 PFN1 CDH15 ABCG1 TWF1 NEK5 ENSG00000277496 PAQR8 DRG1 USP12 GAN RAD18 BRMS1 ENSG00000235214 NKAP VAV3 HSCB RPL13P5 CYP2U1-AS1 STAM2 PXT1 ENSG00000174840
ENSG00000272734 RHBDD1 MIR1302-3 PDSS1 MIR6853 EXOC1 ASF1B RMND1 KRABD4 TXN2 TP53TG1 SP4 CRAMP1 RCE1 DUSP2 ENSG00000261832 CDPF1 MIR3124 G6PD KRABD2 DKC1 SIDT2 ACOX3 FBXW7 AP005482.2
ZNF721 TADA2B ATPAF2 CRYZ N4BP2 CD55 TBC1D9B GSK3A FGF20 RAC3 PSMD13 PREPL MIR760 TEX30 N4BP3 AC016027.1 REPIN1 ABCC4 RPE GPC5 RPLP1 PES1 ARPC3 NFS1 BRIX1
ENSG00000260778 CDK6 HSPBP1 RILPL1 RNF10 SLC39A14 TBCB PER1 MRPS24 GPANK1 GRHL1 CNOT12 CYB5A CDC37L1-DT JPX ZNF585B CILP2 PRKD3 KCNJ11 NCEH1 TENT5A CASD1 ITSN2 SPECC1-DT USP32
ENSG00000279065 ENSG00000248925 ENSG00000236894 RBL2 AC233280.1 IL17RD CISH TCTN3 SAT1 DENND6A-DT SLC19A2 PON3 ENSG00000247049 SP2 CCDC174 SF3B3 CSTF2 DENND1A PFKL TMEM218 RPS24 SIK3 ATP6V0C ENSG00000228293 TPM3
NAPG GAPVD1 QPCTL ENSG00000261220 P2RX5 MIER1 ENSG00000255513 PPP3CB-AS1 MIEF2 CDKL3 PANK2 ATG16L1 ENSG00000280022 ENSG00000256552 DDX41 MIR4757 MIR4674 AC097639.1 SHISA5 AC010654.1 ENSG00000206828 EIF4E3 YARS1 DUSP16 PSMG4
MYCBPAP H3-3A FBXO46 RMND5A CHMP2B JUN CIAO3 ACTN1 NCBP2 AC002470.1 GRK3 NOB1 CSNK1E IPO9 DET1 RFC5 ENSG00000271361 RFWD3 GXYLT1 MCMBP TAF8 TENT5C-DT WDR25 CSNK1D YBX3
PLS1 SNRNP25 MGAT1 LYPLAL1 CDS2 LUZP1 TIMM10B TSPO PCSK7 CCNJL RAB8A INTS6L-AS1 AC010205.1 SDF2L1 ENSG00000196951 MUC4 PARP12 ZNF566-AS1 WDR4 BAG6 KIAA0087 MYEOV C19orf53 EMC1-AS1 ENSG00000124593
KDELR1 PSD CSNK2A1 TTC14 ENSG00000227543 ZFP14 PPIA ZNF570 ENSG00000280571 ERCC5 AC068987.2 ENSG00000253172 UBE2Q2 GPCPD1 MT-TE AL138831.1 TCF4 ENSG00000237586 H2AC17 AL080276.2 PARP11 CCDC102A SENP1 ENSG00000280717 PPP1CA
LOC101927572 CCDC97 CTBP1 PFKM GRIN3B FBXL6 DHX35 ARHGAP30 USP2-AS1 NBPF11 ENSG00000224086 ITFG2 RAB30 PTS FBXW5 CCR1 NCBP3 ENSG00000268790 FIRRM MIR449C ENSG00000256646 POLR3GL USP22 SAYSD1 ENSG00000232298
KBTBD2 GPR180 AKAP1 DENND6A ENSG00000280440 ENSG00000237054 RGS14 ENSG00000283563 LEO1 IL1RAP PPP1R15A DOK2 TMEM184B KLHL12 ENSG00000231909 ENSG00000235790 ROBO1 ZNF143 LSM11 HNRNPF ALG12 PSMB5 EXOG USP53 ULK3
CHKB-DT MDM4 AC002368.1 GPR107 RBMXL1 FADS1 ENSG00000260352 TUT4 REC8 ENSG00000223635 MTSS1 NDUFB1 LRR1 ENSG00000275613 ELAC1 LDHA IMMT SLC30A6 ATMIN VPS13D FHL1 TAF1D ART5 FBXL14 NAA60
ZC3H13 THOC7 MTIF3 NTPCR HIPK2 AHDC1 LCT-AS1 WDR74 ZNF623 BMP2K ENSG00000214189 FGF22 TMEM237 BICDL1 AL365436.2 SF3B6 JKAMP APOLD1 SNRNP200 TMEM18-DT ZNF329 NPLOC4 SMC2 PSAT1 ATP6V0D1-DT
ENSG00000282718 GTF2F1 ZNF225-AS1 ZNF799 POMP ENSG00000159239 TUBA4A ENSG00000258285 ATOH8 ENSG00000256566 LAMTOR5 LRRIQ3 AC099811.5 ZBTB12 CTSF CSRNP2 RPS17P6 TPRG1L ZNF121 RASGEF1B AP3B2 CXXC5-AS1 GALNT18 VTA1 CDKN1B
AL353708.3 ENSG00000260735 GPR137 DEDD MARCHF6 RIOX1 MIR4736 SMC3 CLN6 TMEM39A VPS33B-DT THRA BTF3L4 KIF20A TMEM129 FAM193B CNTROB FBXO8 BRI3BP ZC2HC1C ARFGAP1 CARM1 MOSPD3 SEC24C RTF2
TTC24 HSPBAP1 BABAM2 ENSG00000260992 ESRRA MIPEPP3 METTL14 LOC124904411 RTTN MHENCR IFT46 YIF1A NICN1 ENSG00000230658 TOB1 MORC3 VAV3-AS1 PTGES3L-AARSD1 CTSV NDUFS2 PHYH TICAM1 RN7SKP175 TRAK1 PHTF1
DOCK7 TRAPPC9 ENSG00000213866 ENSG00000234142 RNF187 FLJ38576 MIF4GD-DT ADAP1 TMEM258 UHRF2 ENSG00000255292 SF3A3 KCNA3 ST20 ZNF433-AS1 GFI1 COQ10B KAT2B DLL1 ZDHHC17 C5orf34 SLC39A13 ATP5ME OARD1 TOP3B
APC2 ZNRF3 ZNRF1 GGNBP2 PRPS1 RBFA RFESD TIGD2 PRR4 PPP2R5A ENSG00000236617 TM2D2 MIR4727 MED23 FAM199X WAC ENSG00000245750 ACSS2 H2BC21 ATP1B1 MAPT GNB1 RNF115 RAVER1 DNAJC24
RGS1 DDN ENSG00000215878 BBS9 TMEM256 ABHD5 SYF2 SLC25A53 GGCT ENSG00000229388 PLBD2 GALE GALK2 ENSG00000267778 GMIP TFG ENSG00000256100 C8orf88 PFDN6 METTL16 TSPAN3 TMEM42 SNX19 MAD2L1BP POP4
RAET1K U2AF2 CNTRL TOMM5 CYTH3 DDX6 SNUPN ARAP2 ZNF763 AC011498.1 ST6GALNAC3 STRN3 AP000936.1 LOC105371083 ENSG00000272657 PHF11 CAB39L PARD6B NECTIN2 LY75-CD302 SIN3A RPS11 VKORC1 DNAJB4 TK1
ZSCAN32 ZFYVE16 LNCATV SUGT1P4-STRA6LP HDAC11-AS1 SNX25 JSRP1 MAP3K7 TRIM67 ZBED5 SLC17A5 PANK1 NDFIP2 SIGMAR1 FLI1 ING4 ICA1L CCSAP MTNAP1 CENPS ZBTB40 PDE3B UPF3A KRT8 SETBP1-DT
SNIP1 SLC9A8 ALKBH6 ZNF91 ZNF484 PHKA1 SLC9B1 TRIR ZNF789 TMX4 AC087239.1 HMGB1 TUBA1B CRACDL HINT2 TRAPPC3 COMMD8 TTC7B ZNF724 CCDC71L RGS5 ARHGAP27 TRIOBP TMEM192 GCH1
UBE2B APPL1 MRPL52 FRMD6 NUDT8 AQP3 LHX3 CHTF18 EHBP1 KANSL1-AS1 ACOT11 PPCDC AL645941.1 SIRT7 ENSG00000229931 MECR IQCK GOLGA5 MSL3P1 SLBP AC004771.4 RN7SKP114 PTMA ZNF655 PIK3CA
TVP23C-CDRT4 PHLDB2 TRMT2A TSTD2 ZNF519 CLCN5 TMEM30A-DT CRISPLD1 ENSG00000277072 PRPF38A PDZD11 Z95114.4 AL161772.1 ACO2 PMVK BBLN ENSG00000241859 SMURF1 AL049796.1 SHLD1 BAZ2A SRCAP-AS1 TMEM184C SINHCAF TCEANC
UEVLD SRP72 ZNF276 TFDP1 TMEM191A RPL7A EEF2KMT ATP6V1D ENSG00000271002 LUC7L2 MTERF1 ISM1 MUS81 DCTD ZNF417 ERLIN2 PXDC1 NOTCH3 AC112721.2 ENSG00000279444 R3HDM1 SEPHS1 ERGIC2 RPS3A ENSG00000272438
TELO2 HCCS RPAP1 XKR5 RABEP1 CDC20B MRNIP-DT NEK2 MARCHF3 TSGA10 HSD17B6 GLUD1P2 LCP1 AGAP3 NECAP2 ENSG00000254010 MPC1 FDX1 H2AC16 TUNAR GSK3B CCDC157 LOC124904795 REXO4 PLEKHH3
TOR1AIP1 KCNC4-DT KHK ENSG00000281010 EPOR KBTBD7 DGKZ MCU TRABD PPIL3 XXYLT1 AC105137.2 CD99P1 BICRAL UNK CMPK2 PSMB7 ENSG00000250770 RBM7 TH2LCRR CILK1 ZNF106 COX14 RRN3P1 AL356441.1
ENSG00000257839 RN7SL2 ADA2 POC1A CHMP7 TOMM6 MRPL44 CD276 AFF4 SNAPIN CCDC138 RNF213 TCFL5 TAGAP-AS1 CAMK4 SNHG25 BCL2L13 VWA5B2 HSPA8 PRELID2 Z99572.1 ARL3 SMC4 BECN1 GFRA3
GEMIN4 GATM MIATNB CNPY3 NDUFAF2 ENSG00000230866 RNF181 TENT4B ESF1 ENSG00000259132 STAG2 TPRKB MTHFD2L LINC03143 MCM5 IFT80 MKRN1 PSTPIP1 ZBTB42 HSPA9 FEN1 ENSG00000283224 SETDB2 OCIAD1 NOP58
C8orf82 TNK1 LMBR1L MARS1 ENSG00000267552 MSL2 MRPS14 MCM9 MMS22L PTK2 NUP133 ENSG00000269181 STRBP ATXN2L TSKU-AS1 FAM149B1 CYB561D1 CRTC3 SNHG28 RNF34 IDH1-AS1 CNOT6 RAB10 ERCC6L2-AS1 ATP5IF1
ZMIZ1 WDR55 TTC38 DDHD1-DT MTPN SYN1 AL023803.3 ELF1 XBP1 CFAP57 ZBTB49 POLR3C E4F1 NELFCD GYG1 ARL8B RNA5SP283 RPL22L1 SS18L1 LOC101929566 ENSG00000246877 IGFBP7 WEE1 HYAL2 ENSG00000256950
TAGAP PPP1R7 TIMM22 ENSG00000259467 NSMAF AC022154.1 LRRC3-DT MFSD11 LYPLAL1-DT MEIS2 WASL AC073314.1 C15orf40 SEPTIN7P13 POLDIP2 ENSG00000224157 ANAPC16 AC005944.1 ENSG00000283590 GALNT4 AL357033.3 ANKRD40 PCNX4 GRAMD1C MAGEH1
ENSG00000100101 COPS3 WDR83OS HNRNPUL2-BSCL2 PABPC1L NDE1 MAP4K3-DT PUS1 GPR160 ZBTB45 ENSG00000255992 NDUFA11 PRKAR2B MMS19 GOLGA2 SH3BGRL3 SLC40A1 ZNF627 DCUN1D3 ZNF76 INPP5F CFAP210 CEROX1 NFE2L1-DT TPGS1
C11orf65 ENSG00000181222 CTCF STX8 FRG1 CAPN7 MIR4999 SPATA24 CFAP20 SLC15A4 CTNS ARF3 IWS1 MT-TV PHPT1 FAM107B KLHL25 TMTC2 FANCI CKAP2 CDC14B SCAMP1 ENSG00000188280 CCNG1 TTC9C
CLTCL1 C16orf54 WHSC1L2P REEP6 MT-TP SSR4 UMODL1 ENSG00000273345 USP6NL POLR2B BTAF1 MRPS10 AC013565.3 ENSG00000280607 DYM-AS1 VAMP1 TRIM36 B3GAT3 ISY1-RAB43 ENSG00000272931 MPP1 PCNX3 UBE3B SPRTN SLC25A5-AS1
SRP54 CREB1 TM6SF1 MIR1538 PTEN LOC101929609 STT3B ENSG00000255663 RGS16 LMNB2 PUS7L MZT2A MAN1A1 AL160313.1 ENSG00000259788 USP38 MRPL54 KRABD3 NSUN2 ARF4 HECTD4 CCL28 ALKBH1 MAP1LC3B2 TSPAN17
ASB16-AS1 HMGB3P22 CLU SPECC1L-ADORA2A LINC03011 ZNF566 ZNF420 NUP155 VPS28 STX2 DESI2 UQCR10 EFCAB6 SNX10 TRIM52 RABAC1 KIF4A ATOX1 ZNF573 EPB41 ARHGEF7 CSAD JPT2 RPL35A MICOS10
ALG6 TMEM38B CFL1 POLR3E TRAF3IP3 DDI2 SLAIN1 SAP130 ARHGEF2 ATAD3A IRGQ AC025287.2 TOX4 REN FAM86DP NDUFV3 FADD NSMCE3 ZNF512B TGIF1 ABCF1 PROSER3 EVL SPOCK1 PDE6B
SOX8 CORO2A ENSG00000258384 GID8 MIF4GD TIGD7 SAXO1 ZNF785 SNORD27 ENSG00000214826 POMGNT2 ADGRG1 MIR194-2HG KAZALD1 ZNHIT1 STAG3L1 PFDN2 OBSCN-AS1 AC078846.1 ARL2-SNX15 NELFE GNA13 GPR137C TMCO4 ABT1
RHOB KMT5B MTMR12 ZNF778 ZSCAN21 AL449423.1 YIPF6 MTA2 PRTFDC1 LUCAT1 ERCC4 POGK NHLRC3 RBBP8 SEC14L1 CCNI NARF TAF1 GEMIN8 GLCCI1 ERI1 COG2 RUFY4 ZNF440 MBD2
TM9SF3 ENSG00000229715 BACC1 ELOF1 EEF1A1P24 MYO7B ENSG00000224897 RNU6-9 CBR3-AS1 RFX5 Z97653.1 AAK1 AGBL5-AS1 ZNF543 ZNF221 NOMO3 POLR2M PAXBP1 ENSG00000274259 ENSG00000244879 PRKCI RAVER2 ELMOD3 CTSA TMED9
PABPC4 ZBTB9 RSL1D1 DAP3 RPS10 GFER RAPGEF6 TXLNGY PI16 EEF1G ZBED3-AS1 RGS3 CDK5 KREMEN1 TARDBP ZNF219 NIPSNAP2 RPS2P32 RAI1 DSTYK DCK HSPD1 SUCO IL6R ATP5F1D
ENSG00000254427 CENPI SLC2A1-DT WNT10A RNF169 SLC4A7 TBC1D19 RCOR2 TMEM223 ING2-DT APMAP DBIL5P SLX9 AC138466.1 PDE5A ALG1L2 RPL32 AL109811.4 FHIP2B ENSG00000276805 GSX1 LDAH PRKCE ZNF791 PPP1R3D
CHRNB4 PEDS1 ABHD14A-ACY1 C8orf76 AC004803.1 AC104564.2 MYCBP2 FAM174A-DT ARHGAP26 RFNG LTO1 ABHD10 RPL31 ENSG00000266950 ENSG00000261439 THAP12 TTF1 WDR36 FAF2 ENSG00000272205 YWHAG PIGM ENSG00000176659 SMARCD2 SHCBP1
ATP5PB HSPG2 PON2 DNAJC14 PLEKHJ1 ZNF10 PIGH SCAMP5 ZNF518B AASDHPPT PTPMT1 SRC MIS18BP1 SNORD25 ENSG00000279259 MEGF9 IGSF9B ZNF460 SYDE2 ZNF57 PALB2 APOBEC3G EPRS1 GSTCD ZNF347
QTMAN TZMP1 AC011491.3 PIGF TRIP10 CHST2 NSG1 PPA1 MIOS AC090360.1 PTPN6 HNRNPM ZNF436 SAXO2 ISM2 MGAT5B SSU72 C12orf57 ARL4A CDC5L PRH1 ENSG00000246263 CLPTM1L AC068205.2 ITGB8
DOLPP1 TMEM161A NOP53 LMAN2 TNPO2 IFNAR1 ZKSCAN8 ZNF652-AS1 UBALD1 LCMT1-AS1 LBX1-AS1 NPTN OSBPL7 THEM6 EPHA4 TNFAIP8 DTWD1 GATA6 TMEM222 ABLIM2 HEYL MEX3C STK10 ICMT IKZF5
COG1 ABHD1 RUSC2 ST3GAL5 RNU6ATAC HNRNPAB AKAP17A CLSPN AC079834.2 CSGALNACT2-DT ZNF660 PITPNC1 CCDC92 ENSG00000259088 PFAS ENSG00000248121 FUZ ENSG00000271616 SCAANT1 TRIM46 HPS4 IL12A-AS1 RABL6 Z98752.4 ENSG00000248993
ENSG00000249085 BZW2 SLC4A8-AS1 MATCAP2 LIMS2 NDC1 TIAM1-AS1 ZNF879 TMEM126A ENSG00000271949 RPL17 GAPDH PRAG1 RSU1 WTAP SELENOF WDR62 AC018653.1 NKTR TIA1 AKAP10 KIAA1191 ENSG00000225760 RCOR1 ENSG00000260455
HSPE1 HEY2 VPS29 PDP1 KIF16B ALYREF SEC62 NKD1 LAMA5 PDCL ENSG00000270136 LFNG NCKAP1 AL391863.2 DRC9 C16orf46 JAM3 ENSG00000233806 KIF2C GTF2A1 RALBP1 RPL18 EMC9 PPP1R8 SNORD15A
PDAP1 ENSG00000270427 KIAA0232 SF3B2 TCF12 AUNIP KDELR2 FNBP4 CEBPB-AS1 ENSG00000159712 JAKMIP2 LY6E GATAD2B AC007029.1 GNPDA2 MARCHF10 ENSG00000255966 SEC22B NAGK COX5B METTL23 ENSG00000200084 ENSG00000253720 ENSG00000255507 ICAM2
SFT2D1 EBF2 CLSTN1 TMEM120B XRCC2 TYSND1 ZAR1L AARSD1 TYW5 GPAT4 AL592166.1 HECTD3 FHL1P1 PPP1R3E NKIRAS2 GNPDA1 KBTBD6 IGHV1-3 GRAMD1B MTERF2 DBI CCNC UBE2J2 COA1 AMD1
SERPINE2 USP25 SERP1 DDX49 UBE2H ASH1L TAF1B ARAP2-AS1 LPGAT1-AS1 BBS5 MOGS LRP4-AS1 LLGL1 SPCS1 RBL1 EIF1B VGLL3 RPL22 FBXO38 UBE4B RNVU1-4 CXADR MXD3 AL138966.2 MROH6
SH2D6 TRAIP STIM2 LINC02611 AC090527.3 PIP4K2A VASH1 KMT2D RAB15 AC104662.2 HOOK2 RBM15B ANKFY1 NCK1-DT FAM193A SDCBP2-AS1 TTF2 CAPN5 UBTF LIPE MIR23A DOHH EYA3 PRANCR ZDHHC15
HSD17B14 C1RL RNF227 ZKSCAN3 TSLIG1 ASXL2 JMJD7-PLA2G4B ARK2N RMDN2 HLA-L SC5D SNORD26 MIR762 ENSG00000232504 VDAC1 SLC38A9 ENSG00000255045 STRN TEN1 ENSG00000236200 CBFB LRPPRC LINC02981 PLPBP ZBTB17
AP003419.2 PTGES3 ENSG00000218018 ENSG00000267002 GOSR1 SCAMP3 AC140725.1 KDM5B KBTBD4 KBTBD11 STAU1 STARD9 ENSG00000267395 TAF6 KIF1B TET3 NUP58 PLEKHF1 ORAI1 SCRN2 DDX18 MRPL46 CDC42EP4 ABHD13 LTA
WDR5B SPAG7 FAM114A2 MTFMT PDHX VDAC3 AC017100.1 ZNF692-DT BPGM CSTB ENSG00000253882 GADD45GIP1 TIFA TATDN3 AL356488.2 ENO3 LAIR1 KCNH8 MAST4 AKAP8L LRP6 DENND4C ZNF567 H2BC18 DCAF12
PTPN4 CLIP2 TUBGCP5 ABLIM1 RAB5B HACL1 UBE2O TBC1D17 ENSG00000255254 ENSG00000259687 NHLRC4 CCDC40 VEZT TDG SPPL2A AC244453.2 MISFA ADCY3 NEMP2 CREB3L2 MIR4734 PNO1 TMEM198B H2AZ2 COX5A
ATP5MJ ACTMAP CUL3 ZSCAN31 GTF2E1 NMT1 LRIG2 ZNF321P AF213884.3 TRGV7 GALNS DIAPH3 APH1A SMIM24 LOC124904642 ELOC ISOC1 ENSG00000238287 MRPL2 EIF5 DMAC2L ENSG00000251508 P2RX1 BCKDHB FAIM
RAB14 UAP1 NOPCHAP1 RRP36 PCDH9 COQ7 TTC39C PRDX2 ARL17A MARCHF4 RHOH WASHC2A C2CD2L ENSG00000248996 CDKN2B-AS1 NRDC ENSG00000274430 ZNF786 LRRC41 FZD1 NTSR2 VARS1 PIP4P2 MRPL58 CEP112
RAD51B RNF135 SHPK SNORD43 JOSD2 OGFOD1 ENSG00000280852 KIF15 RASL11B SFXN2 GATA6-AS1 PROCA1 ELAPOR2 HNRNPK NARS1 IDE PTP4A1 GTF2A1-AS1 ENSG00000279693 CBFA2T2 ISG20L2 RAP1GAP2 LEPROT ZNF892 SEC61G
GDI1 EPS15L1 COX19 SH3GLB2 ZFAND5 MCM3AP-AS1 AL035427.1 GABARAPL2 PDLIM2 SFT2D2 AC114271.1 LEF1-AS1 ANXA2 ENSG00000272896 SPRED2 TGIF2 ENSG00000228956 ENSG00000280331 NUCLEOLIN ENTPD7 BAD WDR5B-DT USP21 EXD1 ENSG00000197182
SLC25A51 PRCC DCP2 CITED2 TRIM39 PEX11G ENSG00000256632 MSL3 SLC35H1 ARHGAP31-AS1 DYNLRB2 TBC1D4 BACH2 FAM78A NDC80 LOC124903852 CZIB WAPL AGFG1 SPP1 BLM MIRLET7I MIR6855 SLC43A2 THAP8
RNA5SP248 RBM12B FBXW9 ARPC4-TTLL3 ENSG00000225880 SATB1 ZSCAN18 FASTKD4 C19orf44 CEP70 ATP5F1B LMNB1 RRP7A TMEM203 MOB3A TRIM3 MRPS35 SEMA3F SELENOOLP MOAP1 SNORD104 CASC3 NR2F6 CRLF3 KLF16
ZNF550 USP34-DT FAR1 ZMYM6 UBE2V1P4 CCDC15 JMJD7 USO1 DGKD UBE2S CDC6 BEND6 PIM1 LRRC8C AMZ2P1 ETV3 RFX3 GRN NDRG1 LIG4 C2CD5 IQSEC1 AMER3 KCTD13 AC004156.1
TBC1D2 FBXO28 TECPR1 MRPS27 KCTD20 INCENP HDAC10 C1orf35 HINFP MYL6B AIG1 UBAP2 THBS1 TM2D3 GPR146 ENSG00000223653 DLG4 ENSG00000258674 ARMCX5-GPRASP2 MANBA PRKAG1 MAU2 FBXO41 ENSG00000257135 SBK1
MAP3K8 EFCAB7 CD151 ENSG00000237606 IGF1 RPS17P1 KCNK12 LINC02777 NXN NDUFS3 ZNF529 AC011815.2 PHF14 RAP1B GGPS1 MARCKS PRRT3 STAG1-DT LSM12 ENSG00000196741 CERS5 SUDS3 ENSG00000264070 GFI1B ENSG00000280233
LINC01140 CCDC77 TMEM220 ZBTB37 FAM120A MSMO1 SNX30 RAB12 THOP1 TBCC MICU2 PANX1 ZNF609 LINC-PINT IKBKB-DT ENDOV TMEM102 PTPN12 RHBDF1 PPM1G APPL2 FAM76A GOLGA4 PSMC1 NDUFAF6
VMA12 CD3G SLC35B1 MRPL16 ATOSB FAM241A FER1L4 ADRA2B ZNF285 BMP1 ZNF18 ZNF280C TARS3 EIF5A2 ENSG00000272752 PAFAH1B1 ENSG00000225975 DRAP1 MRPS25 ZNF775 HSP90AB1 UNC119 AKAP19 NEURL3 DVL1
OXCT1 ZMYND12 TMEM59 DYM NUDCD1 SPNS3 RNH1 EPM2AIP1 CCNH MCM10 AHCY PPID ARHGAP32 PCF11 ENSG00000282996 CACTIN IRAK1BP1 DCXR-DT EP400 TRIP11 COL5A1 TMEM50B ST3GAL3 AOPEP TAB3
TMEM79 ZYX KCNQ1OT1 KRT10-AS1 ACAT1 ANKRD13B RGP1 CRYBG3 LINC02985 SLC60A2-DT ERICH6-AS1 SRXN1 AGBL2 TMEM123-DT ABTB3 PER3 SPCS2 RIMKLB PCGF1 PRKCSH ZNF584 HLA-A H2BC12 LTBP1 TSC22D2
ANKMY2 COMMD9 SKA1 ARRDC2 RBM11 CDC25A PPM1D AC233992.3 NDUFA13 OSCP1 MAGOHB RXYLT1 ENSG00000179082 GGT7 FBH1 DNAJB1 UGCG AC018926.2 WHRN RGPD8 ENSG00000260493 PHF21A Y_RNA VGF WDR90
RCC1 APOBEC3D YRDC SMIM15 ENSG00000261071 BLMH MRPL45 PLK1 MED12L MATN1 TTC21B MX1 ENSG00000165121 AIRIM CMTM7 MX2 CNOT8 ENSG00000279613 EED SYNGR4 EMBP1 CRK RIOX2 AK3 TM7SF3
LINC01703 AGFG2 DPY30 SRPRA SLC7A1 RANGAP1 RAD23A NFIA GOLGA8B CDK2AP1 RXRB ENSG00000234509 AC068580.1 SLX4 GRSF1 HPS3 ZNF74 TGFBRAP1 NHERF1 FZD3 ZNF274 IMMP1L MAP3K13 IFNGR1 ZCCHC14
SLC33A1 VANGL2 C1orf50 AL512604.3 CCT6P3 PHF5A ABCD4 ENSG00000232098 GSTO2 IREB2 CHP1 PGPEP1 TUBE1 MBD3 EIF2S3 STIMATE AC053503.5 DEXI F8 SUSD1 NUTM2B-AS1 MAN2A1 ENSG00000260608 GALNT1 ZNF628
MIIP ZNF226 POLR2K ENSG00000248101 ADHFE1 RAD51 UNKL ENSG00000235910 MIR3180-5 NDRG3 LIMA1 SPTLC2 EMD ENSG00000258457 NMNAT3 MRPL51 RWDD3 TDRD3 HEXA ENSG00000267952 TMEM147 PCMT1 WNT1 MST1 SLC5A3
CCP110 DOCK2 ARNT DUT PLCG1 NCSTN BCAS4 NRIP1 VPS26A ZNF337 YAF2 IER3IP1 ENSG00000269153 PIGN ENSG00000260498 ZNF382 SPA17 ULBP1 GIPC1 CACNA2D4 ANKRD36BP2 PITPNB MIR3177 DRAM2 NIP7
ENSG00000279601 MARCHF5 GPATCH11 APAF1 AL691403.2 SVBP PSTK CRTC2 SLC29A1 NCOA2 TTC12 ENSG00000228801 ISCU GAS2L3 ARPP21 RACK1 ENKUR PEAK3 MAP3K4 AC005332.4 ATP5MG HENMT1 ZC3H18 CROCCP2 POLI
RN7SL363P RBM17 RASD1 SPATA1 GPD2 C2orf92 ENSG00000227799 MAD2L2 ENSG00000256594 SAP30BP C19orf48P ENSG00000267280 ZNF101 GMPPA CAB39 MAP3K1 RANBP2 ACBD5 THOC1 SYNJ1 ENSG00000255508 MARK3 EFNB1 ANKRD17 CH25H
TRBJ1-2 GNAS CAD MOV10 NADK ACBD3 SMYD3 HACD1 LEPROTL1 BCORL1 HELZ2 MORN5 AL359397.1 ZNF555 RASSF1 ACAD10 ENSG00000254732 PIGS GNA11 MIR4512 AC092468.1 Z94721.1 ZSCAN30 BAIAP2-DT RNU7-11P
TSFM CTDSPL2 GSTA4 YTHDC1 ENSG00000225675 BLTP3B-DT MORN3 C8orf33 HAX1 PHF12 SNRNP70 APP ZNF189 NIPSNAP1 CALM3 LINC00629 USF2 RBSN LINC02325 MIR5695 NSA2 ISCA1 TTLL1 CFAP251 ZNF146
LOC124905258 CDCA8 SPTBN1 ENPP3 CLN8 AMN1 MMP24OS ENTREP3 SPMIP8 ZHX2 LGMN PRKAB2 ENSG00000227508 AL158817.1 ICMT-DT AP000894.4 PRMT1 CNPY4 H3C1 MRPS31P5 TMPO-AS1 MORN1 CMAS INTS14 CDC42
EDC4 ENSG00000226435 GUCD1 GLT8D1 SFXN5 ZMIZ2 KCNK3 JARID2 POU2AF1 PPIG VKORC1L1 TMEM177 STYX RAB11FIP2 HSPA2 FBXO36 CT75 EXD2 TMA16 PIAS1 PMEL OCRL SEZ6L2 LINC00662 AC134772.1
PIK3R2 CLINT1 TBX6 LSM14A NBPF12 UBA2 ANKHD1 ERI3 ENSG00000282682 GOPC AL592494.2 ELAC2 ZFTA FADS2 C11orf71 CRISPLD2 RAD51AP1 HCG18 TRIM35 GLG1 ENSG00000224647 FXYD2 ENSG00000280987 ENSG00000264187 USP2
C15orf61 IFT25 PHF20L1 CLPB NGRN SPIN1 MIR3613 PYCR3 ZNF687-AS1 TMEM208 C6orf120 ANKRD34B PTGR2 ENSG00000281348 RSF1 GAB3 WWP1 ZNF526 NDUFB10 ZBTB25 ZC3H11A LRRC40 CBX4 SLFN5 A1BG
PLIN2 KMT2A ORAI2 FDXACB1 RCBTB2 MRPS18C PPP2R5E MFGE8 ENSG00000279491 KDM5D POMGNT1 ENSG00000279673 OTUD4 ZNF252P ARPC2 PTRH1 PARPBP PEX2 ZNF850 GUSBP1 SNRPA IRAK4 BCAS3 PIGU ENSG00000167459
OXSR1 EHHADH ENSG00000245694 IL5 SRSF3 REST TLN2 SCLY DTD2 PIGO-AS1 GOT1 ENSG00000205534 KIZ TIGAR ERBIN RAB5A VRK2 UBL7-DT SRD5A3-AS1 HNRNPUL1 GMNN MYADM DEPDC1B SNRPD2 BARD1
PEX39 ZNF383 ZNF468 F3 ENSG00000267278 ENSG00000233797 GDF10 TSNARE1 LAMP2 LPP-AS2 STX6 ATP8B2 TOMM20L TAF6L MYC TES MCM8 TNRC6C KCTD1 ALOX12B ENSG00000269473 ENSG00000249249 DEPDC4 CACYBP RABL2A
HCG27 RAG1 UBA5 RUVBL1 EEIG1 MEN1 SUPT7L ENSG00000271857 ARFGEF1-DT CHRNB2 CNN3 MAPK14 RNF220 PPP2R1B TTI1 PPM1J VPS51 CASTOR3P LRRC2 AC110285.6 RECQL TESPA1 C1D LINC00937 EXOSC1
C6orf136 ENSG00000260342 CAMKK1 FBXO42 SNAPC2 VIM USP48 GATC AC010487.3 AC000403.1 RIMKLA ANKRD10 ZNF512 VPS18 CEP128 HIF1AN LOC107986277 ENSG00000280194 CTTN SORL1 DCP1A STAM TOP3A WAS GTF3C3
CBX1 ENSG00000279119 AC090826.2 AC145285.3 GCDH ISG20 ARRDC4 DNAAF8 CEP63 CNOT9 ATXN7L2 LRSAM1 AC008763.1 C1orf52 ENTPD3-AS1 FYN DUS1L SRPK1 DCTN1 DHRS4 VWA8-AS1 ZNF598 GPATCH2L FAM204A FIG4
ENSG00000279063 ENSG00000258186 SLC12A6 HJURP ENPP4 DCXR NRSN2-AS1 MIR3181 LSM1 FTH1 SLC16A2 KCNQ4 C5orf22 BICD2 SETD9 MDFIC EEF1B2 GTF3A ANKRD28 CUL5 RAB11A RUSC1 ZNF22-AS1 PIGBOS1 ATP6V1E2
AC026191.1 BHLHE40-AS1 AC008738.1 ENSG00000256073 USP49 UQCRB-AS1 FAM86FP RUNDC3A RTL8A AL023806.1 NOXA1 CPM ENSG00000228323 BSCL2 GSDMD MIR6781 C16orf95 CRTC3-AS1 MICOS13 ENSG00000271538 GK CEP83-DT MROH8 DDX5 ZNF816-ZNF321P
PARP14 TRBJ1-1 ENSG00000228265 LZIC METAP1 VPS45 ENSG00000247317 SEMA4B POLQ SMG8 AC020659.2 ILF2 ENSG00000267750 HBP1 CCDC85C MIR3202-2 ZNF714 ENSG00000226355 ARGLU1 PTPRE DERA SHB PARD6A ITGB3BP FTSJ1
SMC6 SPAST TADA1 NFU1 ICE1 USP36 RABL2B FKBP7 TESMIN MNS1 HSD17B12 DYDC2 LOC124904695 STOML1 C6orf89 ELF2 WDR11-DT OTUD5 MTCP1 TMEM143 RPS27A CHEK2 PSMD14 ENSG00000261067 PRR5-ARHGAP8
NHEJ1 SREK1IP1 TRAM2-AS1 AFF1 ENSG00000259784 HIF1A-AS3 LIN54 CENPX B4GALT6 UBQLN4 EXOSC4 STXBP2 ZFYVE27 PSMA2 CENPS-CORT ATP2B4 ANPEP JMJD1C AKAP2 ENSG00000268744 EDEM1 VEGFB ADGRF3 GLB1L3 FAM156A
PPM1K HLF TBCEL H2BC16P ZNF205 WDR77 POLR2L GLUD1 TMEM217 RN7SL575P ADAT1 MRFAP1 H2AX C2orf68 FRMPD1 ZZEF1 RUNDC1 KRTCAP2 PTER PRPSAP2 C19orf73 MYL12B ENSG00000270982 COTL1 ILDR2
ALG1L9P VAMP7 ORC2 STOML2 RBCK1 EIF5A DHRS12 APOBR THTPA STIMATE-MUSTN1 HM13 NT5C3A PAM BBS4 ARL6 MAPDA TRMO SDHAP2 P2RX5-TAX1BP3 METTL4 ENSG00000259984 MIR365A COQ10A EDF1 ZCCHC2
ZZZ3 NUDT7 ZNRD2 ENSG00000273025 ZDHHC8 ENSG00000254929 ENSG00000230641 CYB5R5 IKZF1 AL109945.1 RGL4 SCN8A INTS13 IBA57 TPR ENSG00000259826 LINC00324 ADPRM RBBP7 FAM21EP AP1S2 WIZ ZC4H2 DHX16 KCTD9
DYNC1LI2 ENSG00000235647 RETREG2 NCAM1-AS2 AC074050.2 BLOC1S1 NAT10 HDHD2 TRMT10C ZNF439 RPP14 AC139149.1 WDR89 AGK RPAP2 PGGT1B RUSF1 NDUFV1-DT MGRN1 ELOA-AS1 SIKE1 ELOVL5 DDX3X ACADM LRRC42
TPRN SSU72-AS1 AP000911.1 AGTRAP HMGXB3 PSMD4 HSPE1-MOB4 BUB1 EIF2AK3-DT CCNYL1 ZNF408 GMDS-DT ENSG00000283208 METTL25B NR1D2 LOC124903629 AGRN GET1 NQO1-DT RPL10 KBTBD11-AS1 FAM117A AL590714.1 RNVU1-3 FXYD5
SEC23IP ENSG00000260103 GPX4 LAMTOR2 ZNF770 SLC22A5 RPS8 AP5Z1 ZNF280D BRAP TMEM60 AFF2 CALR MAN2B2 AHI1-DT FAM168B KCTD5 OSGEP OS9 PHF13 DAB1 FAHD2A TMEM179B AUP1 TRIQK
GPBP1 MRPS28 SLC12A9-AS1 TOP1 FLVCR1-DT FAU TTC3 MED22 TMEM138 POLR3K MRPL50 MRPS17 NUP93-DT USP1 GALNT11 ZFAS1 ENSG00000267699 ACBD7 AC005696.1 CSE1L-DT CTDSP2 EPAS1 CBR4 ENSG00000267001 ENSG00000262728
ACBD4 ZNF83 ANKRD20A11P ENSG00000214439 AC093512.1 SPG11 SRP9 PCED1A IPO9-AS1 OR2B8 AF111167.1 EAPP AEBP2 ENSG00000240429 ZNF407-AS1 ENSG00000259641 LRRFIP2 IFT52 FLT3LG ST8SIA6 IFT43 PLXNC1 ZNF711 RAD50 CDK4
ADSS2 AL392046.1 IQCB1 COX6C SEC24B-AS1 ENSG00000252211 ISG15 INSIG2 SMPD4 GARS1 PPP4R3B-DT NEDD4L FGF18 SPIRE2 DISP2 GGCX BRCC3 VPS35L LOC102724159 ATP6V0A2 S100PBP LOC124902453 HPRT1 KRABD5 TEFM
NOC3L ZNF513 KDM2B ATP6V0E2 GOLT1B C8G MOCS2 USF3 OGFOD2 CFAP410 ELMO1 WDR37 LINC01278 FGFRL1 GTF3C5 TSNAXIP1 PTPA ENSG00000264920 CLDND1 MED1 ENSG00000259943 DSEL RETSAT IER2 TMEM43
ATP2A2 KMT2B ZNF2 YWHAB FSTL1 THAP9 MRPL35 TIMM13 PLCXD2 MGP ENSG00000215838 SH2B3 TRERF1 IPO8 RAD17 PAK1IP1 HOXD8 WIPI2 ENSG00000116957 MSRB2 TTC1 IRAG2 MAP1LC3B MLXIP EPHA1-AS1
